ganglioside GM1 binding
Macaca mulatta, Gene Ontology annotations

Binding to ganglioside GM1.

Identifier: GO:1905573
Parent terms: is a carboxylic acid binding; is a ganglioside binding
Aspect: molecular function
Evidence codes: IBA biological aspect of ancestor; IEA electronic annotation

Genes annotated directly (3):
- EPDR1 (ependymin related 1): enables, IEA
- PSAP (prosaposin): enables, IEA
- RTN4R (reticulon 4 receptor): enables, IEA; IBA
